GO term: postsynaptic Golgi apparatus
Species: Rattus norvegicus
Database: Gene Ontology annotations
Description: The network of the Golgi apparatus structures located within the postsynapse.
Identifier: GO:0150051
Parent terms: is a Golgi apparatus; part of postsynapse
Aspect: cellular component
Evidence codes: EXP inferred from experiment; IDA direct assay; IEP expression pattern; IMP mutant phenotype; ISO sequence orthology

Genes annotated directly (10):
- Tppp (tubulin polymerization promoting protein): located in, IDA PMID:31522887
- Myo18a (myosin XVIIIa): located in, EXP PMID:31522887
- Glg1 (golgi glycoprotein 1): located in, EXP PMID:31522887
- Zdhhc17 (zDHHC palmitoyltransferase 17): is active in, ISO
- Fam234b (family with sequence similarity 234, member B): located in, EXP PMID:31522887
- Mapk10 (mitogen activated protein kinase 10): is active in, IDA (part of glutamatergic synapse; part of hippocampal formation) PMID:23838184; IEP (part of glutamatergic synapse; part of hippocampal formation) PMID:23838184; IMP (part of glutamatergic synapse; part of hippocampal formation) PMID:23838184
- Lrp1 (LDL receptor related protein 1): located in, EXP PMID:31522887
- Lman1 (lectin, mannose-binding, 1): is active in, IDA (part of glutamatergic synapse; part of hippocampal formation) PMID:33239744
- Tgoln2 (trans-golgi network protein 2): is active in, IDA (part of glutamatergic synapse; part of hippocampal formation) PMID:33239744
- Tm9sf2 (transmembrane 9 superfamily member 2): located in, EXP PMID:31522887
